inborn mitochondrial metabolism disorder
Homo sapiens, GenCC gene-disease validity submissions

Identifier: MONDO:0004069

Genes (3):
- GATB (glutamyl-tRNA amidotransferase subunit B): moderate (autosomal recessive, PanelApp Australia) PMID:30283131 PMID:38703036
- GATC (glutamyl-tRNA amidotransferase subunit C): limited (autosomal recessive, PanelApp Australia) PMID:30283131
- SLIRP (SRA stem-loop interacting RNA binding protein): limited (autosomal recessive, PanelApp Australia) PMID:34426662
